# PE(18:3(6Z,9Z,12Z)/18:2(9Z,12Z))

Organism: Homo sapiens
Source: Harmonizome dataset HMDB Metabolites of Enzymes
Set type: metabolite
Association: protein-metabolite associations by manual literature curation
Measurement: association by literature curation

Genes (42):
ATP8B2, PLA2G2D, PLSCR1, PLA2G5, ATP8B1, PLSCR4, PLD1, NAPEPLD, CEPT1, ATP8A1, PEBP1, PLA2G2F, PEMT, SELENOI, PEBP4, PLA2G1B, ATP8A2, ATP11A, ATP10D, PLA2G2E, PLD2, PLA2G4A, ATP8B3, PLD4, PLTP,
PLA2G12B, PLSCR5, PLA2G10, ATP9A, PLSCR3, PLA2G3, ATP11B, PISD, PLA2G4B, ATP10A, ATP10B, ATP11C, PLD3, ATP8B4, PLA2G6, PLSCR2, ABHD4

Link: http://www.hmdb.ca/metabolites/HMDB09126
